Organism: Homo sapiens
Source: Enrichr library Jensen TISSUES
Set type: genes or proteins expressed in a tissue or cell type
Resource: http://tissues.jensenlab.org/

Genes (275):
TPM3, GPNMB, ARFGAP2, CRTAP, KRT6A, TPM2, DQX1, VCAN, RPLP0, FHL1, MAU2, TTN, COL17A1, HLA-B, SMARCA5, SLC20A2, RPL18, UBA1, EIF4A1, JUP, DDX17, ZNF207, SMARCB1, RACK1, STAT6,
SET, HMGA1, BTBD1, NDRG1, HSP90AA1, HADHA, RPS6, COL1A1, EEF1A1, EPM2AIP1, MDM4, CREBBP, KMT5A, LARGE2, JAK1, MMP14, BCAR1, KPNA4, SEMA4B, TNC, UBR4, PABPC1, TRIM29, POLR2A, SLC2A1,
MYH11, DES, AP2M1, ENO1, TACC2, DCN, MFSD11, ATP1A1, GAPDH, HSPA8, TLN1, PHC2, DNMT3A, PRH1, MYPN, MRPS6, CDH1, HMGN1, ABCA5, SEC63, HLA-DQA1, HNRNPK, CTSB, KRT23, TUT1,
IGFBP7, ANXA1, ACTA1, CLSTN1, MYL2, KRT6C, MSN, ACTN2, SEC23IP, S100A9, FLOT1, SERP1, PPIB, ANXA2, SLC25A6, RPL4, GFAP, RFPL4A, DSP, TMSB10, RPL23, RAP2A, MAX, B2M, ATP2B4,
RPL19, TSC2, GATC, NEB, MYH2, RPS2, ACTG1, ARF6, CTTN, TICAM2, VOPP1, PCBP2, C4orf46, CASQ1, FSTL1, RPS5, LDHA, NOC2L, CKM, PCYT1A, FANCI, ATG16L2, PRRC2C, HNRNPA2B1, COL1A2,
CAPNS1, LDB3, GLUL, ARF4, LYZ, APP, HNRNPA3, ALDOA, HDLBP, CES1, GRK5, S100A7, CLU, RPS11, GOLGB1, ENAH, FLNA, HSP90AB1, EIF4G2, HUWE1, OGA, GANAB, RYR1, S100A11, TPI1,
CAVIN1, SARAF, HMGN4, SFPQ, CALR, HSPA1A, CCNI, EIF4G1, SERPINB3, KRT14, RRM1, PKM, ETNK1, ACTN4, NUMA1, EIF3B, PNISR, KRT16, FTH1, PRH2, SMARCA4, UBC, NACA, TUBA1C, C6orf58,
WASL, TIMP1, EP300, POLQ, JAG1, TPT1, VPS13D, PGAM1, KRT4, SPRR1B, CPSF1, HIC1, KRT6B, ATF4, IDH3B, RRAD, SERPINA3, CD36, SRRM2, RPS20, NRXN3, PDIA3, KRT5, EEF2, NUCLEOLIN,
MYH9, CDH11, INTS3, ITPR3, UBE2V1, GPX3, PRR4, RNPS1, JADE2, AHSA1, KMT5C, SLC24A2, DUSP1, XIRP2, MYH1, TPR, BLTP2, PHF11, YLPM1, SPINK7, AHNAK, BEND5, GLUD1, LRP5, SEPTIN7,
FTL, RPS9, ODC1, TG, FN1, ZC3H13, GATAD2B, HLA-C, ATP2A1, SNRNP200, CALN1, SLC7A8, TASP1, TMBIM1, ACTB, ANKRD17, KRT8, GNAS, KRT13, ALDH7A1, RPL10, DNM2, HSP90B1, SLC38A2, KIDINS220,
SEC11A, POLR2K, NCOR2, KRT17, PI3, MYL6, CKAP2, HNRNPH1, PSAP, SPP1, MYH7, PXN, TGFBI, IPO9, EIF4B, CCND1, BZW2, PFN1, STRAP, SHROOM3, PRPF8, FLOT2, CLNS1A, RPS4X, S100A8

Set: Larynx
